Organism: Arabidopsis thaliana
Source: miEAA, miRBase Seed family mature

microRNAs (2):
ath-miR170-5p, ath-miR171a-5p

microRNA set: AUUGGCC
